Organism: Saccharomyces cerevisiae S288C
Source: Gene Ontology annotations
Aspect: molecular function
Evidence codes: IBA biological aspect of ancestor; IEA electronic annotation

Genes annotated directly (1):
- CAT5 (putative monooxygenase CAT5): enables, IEA; IBA

GO term: 3-demethoxyubiquinone 3-hydroxylase (NADH) activity
Catalysis of the reaction: a 5-methoxy-2-methyl-3-(all-trans-polyprenyl)benzoquinone + NADH + O2 = a 3-demethylubiquinone + NAD+ + H2O.
Identifier: GO:0160224
Synonyms: 5-methoxy-2-methyl-3-(all-trans-polyprenyl)benzoquinone,NADH:oxygen oxidoreductase (5-hydroxylating) activity
Parent terms: is a oxidoreductase activity, acting on paired donors, with incorporation or reduction of molecular oxygen, NAD(P)H as one donor, and incorporation of one atom of oxygen
